Organism: Homo sapiens
Source: Harmonizome dataset GeneSigDB Published Gene Signatures
Set type: PubMedID
Association: gene-PubMedID associations by PubMedID of publication reporting gene signature
Measurement: association by data aggregation

Genes (128):
- ABCB6 (ATP binding cassette subfamily B member 6 (LAN blood group))
- ACTA2 (actin alpha 2, smooth muscle)
- ADRB2 (adrenoceptor beta 2)
- AHNAK (AHNAK nucleoprotein)
- AHNAK2 (AHNAK nucleoprotein 2)
- ALDH1A3 (aldehyde dehydrogenase 1 family member A3)
- AMPH (amphiphysin)
- ANXA8L1 (annexin A8 like 1)
- ARID5A (AT-rich interaction domain 5A)
- ARL4C (ARF like GTPase 4C)
- AXL (AXL receptor tyrosine kinase)
- BBC3 (BCL2 binding component 3)
- BIK (BCL2 interacting killer)
- C1orf21 (chromosome 1 open reading frame 21)
- C4A (complement C4A (Chido/Rodgers blood group))
- CD70 (CD70 molecule)
- CDC42EP4 (CDC42 effector protein 4)
- CDH3 (cadherin 3)
- CDKN1A (cyclin dependent kinase inhibitor 1A)
- CEL (carboxyl ester lipase)
- CEP170B (centrosomal protein 170B)
- CFLAR (CASP8 and FADD like apoptosis regulator)
- COL13A1 (collagen type XIII alpha 1 chain)
- COL17A1 (collagen type XVII alpha 1 chain)
- CRIP2 (cysteine rich protein 2)
- CSPG4 (chondroitin sulfate proteoglycan 4)
- CTNNBIP1 (catenin beta interacting protein 1)
- CUL9 (cullin 9)
- CX3CL1 (C-X3-C motif chemokine ligand 1)
- DDR1 (discoidin domain receptor tyrosine kinase 1)
- DEPP1 (DEPP autophagy regulator 1)
- DFFB (DNA fragmentation factor subunit beta)
- DHRS3 (dehydrogenase/reductase 3)
- DST (dystonin)
- DYRK2 (dual specificity tyrosine phosphorylation regulated kinase 2)
- EFNA1 (ephrin A1)
- EPHB3 (EPH receptor B3)
- EVPL (envoplakin)
- FDXR (ferredoxin reductase)
- FEZ1 (fasciculation and elongation protein zeta 1)
- FGF1 (fibroblast growth factor 1)
- FGFR2 (fibroblast growth factor receptor 2)
- FOXF1 (forkhead box F1)
- FUS (FUS DNA/RNA binding protein)
- FXYD2 (FXYD domain containing ion transport regulator 2)
- GAMT (guanidinoacetate N-methyltransferase)
- GAS2L1 (growth arrest specific 2 like 1)
- GAS6 (growth arrest specific 6)
- GATA2 (GATA binding protein 2)
- GDF15 (growth differentiation factor 15)
- GGT1 (gamma-glutamyltransferase 1)
- GGT2P (gamma-glutamyltransferase 2, pseudogene)
- GLS2 (glutaminase 2)
- GPRC5B (G protein-coupled receptor class C group 5 member B)
- GRAMD4 (GRAM domain containing 4)
- GRIN2C (glutamate ionotropic receptor NMDA type subunit 2C)
- GRN (granulin precursor)
- HSD17B1 (hydroxysteroid 17-beta dehydrogenase 1)
- HSPG2 (heparan sulfate proteoglycan 2)
- IGFBP7 (insulin like growth factor binding protein 7)
- IL4R (interleukin 4 receptor)
- INPP5D (inositol polyphosphate-5-phosphatase D)
- IPO13 (importin 13)
- IRF1 (interferon regulatory factor 1)
- ITGA2B (integrin subunit alpha 2b)
- ITGA3 (integrin subunit alpha 3)
- ITGB2 (integrin subunit beta 2)
- ITPKC (inositol-trisphosphate 3-kinase C)
- JAG2 (jagged canonical Notch ligand 2)
- JUNB (JunB proto-oncogene, AP-1 transcription factor subunit)
- KCNK3 (potassium two pore domain channel subfamily K member 3)
- LAMP3 (lysosome associated membrane protein 3)
- LCAT (lecithin-cholesterol acyltransferase)
- MAST4 (microtubule associated serine/threonine kinase family member 4)
- MDM2 (MDM2 proto-oncogene)
- MERTK (MER proto-oncogene, tyrosine kinase)
- MFHAS1 (multifunctional ROCO family signaling regulator 1)
- MN1 (MN1 proto-oncogene, transcriptional regulator)
- MYOM2 (myomesin 2)
- MYRF (myelin regulatory factor)
- NEFM (neurofilament medium chain)
- NGFR (nerve growth factor receptor)
- NOTCH3 (notch receptor 3)
- NPTXR (neuronal pentraxin receptor)
- NRCAM (neuronal cell adhesion molecule)
- NT5E (5'-nucleotidase ecto)
- NUPR1 (nuclear protein 1, transcriptional regulator)
- PDLIM7 (PDZ and LIM domain 7)
- PDPN (podoplanin)
- PGF (placental growth factor)
- PLAT (plasminogen activator, tissue type)
- PLLP (plasmolipin)
- POU3F1 (POU class 3 homeobox 1)
- PPL (periplakin)
- PRICKLE3 (prickle planar cell polarity protein 3)
- PROCR (protein C receptor)
- PRODH (proline dehydrogenase 1)
- PTGES (prostaglandin E synthase)
- PTPN3 (protein tyrosine phosphatase non-receptor type 3)
- PTX3 (pentraxin 3)
- RALGPS1 (Ral GEF with PH domain and SH3 binding motif 1)
- RAP1GAP (RAP1 GTPase activating protein)
- RHOB (ras homolog family member B)
- RHOC (ras homolog family member C)
- S100A2 (S100 calcium binding protein A2)
- SDC1 (syndecan 1)
- SECTM1 (secreted and transmembrane 1)
- SEPTIN5 (septin 5)
- SERPINB5 (serpin family B member 5)
- SFN (stratifin)
- SMARCD3 (SWI/SNF related BAF chromatin remodeling complex subunit D3)
- SNCG (synuclein gamma)
- SORL1 (sortilin related receptor 1)
- SP110 (SP110 nuclear body protein)
- SRGAP3 (SLIT-ROBO Rho GTPase activating protein 3)
- STAR (steroidogenic acute regulatory protein)
- STX6 (syntaxin 6)
- TAP1 (transporter 1, ATP binding cassette subfamily B member)
- TBXT (T-box transcription factor T)
- TNNC2 (troponin C2, fast skeletal type)
- TOB2 (transducer of ERBB2, 2)
- TP53I3 (tumor protein p53 inducible protein 3)
- TRIOBP (TRIO and F-actin binding protein)
- TSPAN4 (tetraspanin 4)
- VPS26C (VPS26 endosomal protein sorting factor C)
- VSNL1 (visinin like 1)
- WNT4 (Wnt family member 4)
- ZP3 (zona pellucida glycoprotein 3)

Gene list: 15988020-Table1
Study: PMID:15988020
Link: http://genesigdb.org/genesigdb/signaturedetail.jsp?signatureId=15988020-Table1
